Structure: hyp3
Species: Caenorhabditis elegans
Database: Alliance of Genome Resources curated wild-type expression
Description: Cylindrical hypodermal syncytium in head
Identifier: WBbt:0004690
Parent terms: is a hypodermal cell; is a syncytium; part of anterior hypodermis

Genes expressed here (46):
- hpl-1 (Chromobox protein homolog hpl-1): (Nematoda Life Stage, in situ reporter) PMID:16905130
- mir-35 (ncRNA): (Nematoda Life Stage, in situ reporter) PMID:18981266
- mir-785 (ncRNA): (Nematoda Life Stage, in situ reporter) PMID:18981266
- egl-44 (TEA domain-containing protein;Transcription enhancer factor-like protein egl-44): (Nematoda Life Stage, in situ reporter) PMID:11274062
- nas-36 (Zinc metalloproteinase nas-36): (Nematoda Life Stage, in situ reporter) PMID:15255192
- mir-235 (ncRNA): (Nematoda Life Stage, in situ reporter) PMID:18981266
- rncs-1 (ncRNA): (Nematoda Life Stage, in situ reporter) PMID:18723671
- lite-1 (High-energy light unresponsive protein 1): (Nematoda Life Stage, in situ reporter) PMID:25640076
- ceh-43 (Homeobox domain-containing protein;Homeobox protein ceh-43): (Nematoda Life Stage, in situ reporter) PMID:11747075
- ceh-32 (Homeobox protein ceh-32): (Nematoda Life Stage, immunohistochemistry) PMID:11476572
- mir-46 (ncRNA): (Nematoda Life Stage, in situ reporter) PMID:18981266
- mir-84 (ncRNA): (Nematoda Life Stage, in situ reporter) PMID:18981266
- pnc-1 (nicotinamidase): (Nematoda Life Stage, in situ reporter) PMID:24753121
- mir-79 (ncRNA): (Nematoda Life Stage, in situ reporter) PMID:18981266
- mir-230 (ncRNA): (Nematoda Life Stage, in situ reporter) PMID:18981266
- mir-71 (ncRNA): (Nematoda Life Stage, in situ reporter) PMID:18981266
- lin-4 (ncRNA): (Nematoda Life Stage, in situ reporter) PMID:18981266
- let-7 (ncRNA): (Nematoda Life Stage, in situ reporter) PMID:18981266
- mlt-8 (uncharacterized protein): (Nematoda Life Stage, in situ reporter) PMID:16122351
- mir-53 (ncRNA): (Nematoda Life Stage, in situ reporter) PMID:18981266
- mir-237 (ncRNA): (Nematoda Life Stage, in situ reporter) PMID:18981266
- smf-3 (NRAMP-like transporter smf-3): (Nematoda Life Stage, in situ reporter) PMID:19924247
- btbd-10 (BTB domain-containing protein): (Nematoda Life Stage, in situ reporter) PMID:11997343
- mir-238 (ncRNA): (Nematoda Life Stage, in situ reporter) PMID:18981266
- ceh-14 (LIM/homeobox protein ceh-14): (Nematoda Life Stage, in situ reporter) PMID:11180807
- cut-6 (Cuticlin-6): (Nematoda Life Stage, in situ reporter) PMID:12921736
- nas-37 (Zinc metalloproteinase nas-37): (Nematoda Life Stage, in situ reporter) PMID:15255192
- mir-42 (ncRNA): (Nematoda Life Stage, in situ reporter) PMID:18981266
- nrf-6 (Nose resistant to fluoxetine protein 6): (Nematoda Life Stage, in situ reporter) PMID:10488330
- srp-2 (Serpin domain-containing protein): (Nematoda Life Stage, in situ reporter) PMID:14739286
- clh-1 (CBS domain-containing protein): (Nematoda Life Stage, in situ reporter) PMID:11078724
- hcp-3 (Histone H3-like centromeric protein hcp-3): (Nematoda Life Stage, in situ reporter) PMID:11997343
- qua-1 (Protein qua-1): (Nematoda Life Stage, in situ reporter) PMID:16502424; (Nematoda Life Stage, in situ reporter) PMID:16122351
- mir-41 (ncRNA): (Nematoda Life Stage, in situ reporter) PMID:18981266
- cki-1 (Cyclin-dependent kinase inhibitor 1): (Nematoda Life Stage, in situ reporter) PMID:17251264
- mir-241 (ncRNA): (Nematoda Life Stage, in situ reporter) PMID:18981266
- mir-788 (ncRNA): (Nematoda Life Stage, in situ reporter) PMID:18981266
- mlt-7 (Peroxidase mlt-7 light chain): (Nematoda Life Stage, in situ reporter) PMID:19406744
- lin-29 (C2H2-type domain-containing protein;Zinc finger transcription factor lin-29): (Nematoda Life Stage, immunohistochemistry) PMID:8756296
- mir-47 (ncRNA): (Nematoda Life Stage, in situ reporter) PMID:18981266
- mlt-10 (Molting protein mlt-10): (Nematoda Life Stage, in situ reporter) PMID:20335506; (Nematoda Life Stage, in situ reporter) PMID:16122351
- mir-44 (ncRNA): (Nematoda Life Stage, in situ reporter) PMID:18981266
- cdc-42 (Cell division control protein 42 homolog): (Nematoda Life Stage, in situ reporter) PMID:29608564
- vha-17 (V-type proton ATPase subunit e): (Nematoda Life Stage, immunohistochemistry) PMID:15866168
- ndg-4 (Nose resistant-to-fluoxetine protein N-terminal domain-containing protein): (Nematoda Life Stage, in situ reporter) PMID:10488330
- mir-359 (ncRNA): (Nematoda Life Stage, in situ reporter) PMID:18981266
